negative regulation of cell adhesion involved in sprouting angiogenesis
Sus scrofa, Gene Ontology annotations

Any process that stops, prevents or reduces the frequency, rate or extent of cell adhesion involved in sprouting angiogenesis.

Identifier: GO:0106089
Parent terms: is a negative regulation of cell adhesion; is a negative regulation of sprouting angiogenesis
Regulates: negatively regulates cell adhesion involved in sprouting angiogenesis
Aspect: biological process
Evidence codes: IEA electronic annotation

Genes annotated directly (1):
- SEMA6A (semaphorin 6A): involved in, IEA
